nitric oxide transmembrane transporter activity
Mus musculus, Gene Ontology annotations

Enables the transfer of nitric oxide, nitrogen monoxide, from one side of a membrane to the other.

Identifier: GO:0030184
Parent terms: is a transmembrane transporter activity
Aspect: molecular function
Evidence codes: IEA electronic annotation; ISO sequence orthology; ISS sequence or structural similarity

Genes annotated directly (1):
- Aqp1 (aquaporin 1): enables, ISS; IEA; ISO
